Organism: Homo sapiens
Source: miEAA, GO Annotations indirect mature

microRNAs (275):
hsa-miR-222-3p, hsa-miR-523-5p, hsa-miR-302b-5p, hsa-miR-1277-5p, hsa-miR-7977, hsa-miR-6813-3p, hsa-miR-615-3p, hsa-miR-214-5p, hsa-miR-6073, hsa-miR-6771-3p, hsa-miR-874-5p, hsa-miR-6849-3p, hsa-miR-6779-5p, hsa-miR-4786-5p, hsa-miR-26a-5p, hsa-miR-384, hsa-miR-155-5p, hsa-miR-3149, hsa-miR-124-3p, hsa-miR-554, hsa-miR-6747-3p, hsa-miR-92a-3p, hsa-miR-892a, hsa-miR-192-5p, hsa-miR-6790-3p,
hsa-miR-3167, hsa-miR-6858-3p, hsa-miR-876-5p, hsa-miR-3613-3p, hsa-miR-1290, hsa-miR-4637, hsa-miR-610, hsa-miR-6506-5p, hsa-miR-4735-5p, hsa-miR-4487, hsa-miR-940, hsa-miR-1251-5p, hsa-miR-363-3p, hsa-miR-149-3p, hsa-miR-5571-3p, hsa-miR-571, hsa-miR-107, hsa-miR-6776-3p, hsa-miR-619-5p, hsa-miR-4321, hsa-miR-4722-3p, hsa-miR-548a-3p, hsa-miR-520g-5p, hsa-miR-3158-3p, hsa-miR-519a-5p,
hsa-miR-6768-3p, hsa-miR-1246, hsa-miR-106b-3p, hsa-miR-6886-3p, hsa-miR-1915-3p, hsa-miR-6851-5p, hsa-miR-574-5p, hsa-miR-7106-5p, hsa-miR-7855-5p, hsa-miR-147a, hsa-miR-6799-5p, hsa-miR-652-3p, hsa-miR-518d-5p, hsa-miR-6808-5p, hsa-miR-6817-5p, hsa-miR-590-3p, hsa-miR-5089-5p, hsa-miR-513c-5p, hsa-miR-5088-5p, hsa-miR-4454, hsa-miR-3689b-3p, hsa-miR-197-3p, hsa-miR-1266-3p, hsa-miR-6764-5p, hsa-miR-412-5p,
hsa-miR-3685, hsa-miR-187-5p, hsa-miR-6086, hsa-miR-519c-5p, hsa-miR-522-5p, hsa-miR-27a-3p, hsa-miR-2909, hsa-miR-4484, hsa-miR-93-3p, hsa-miR-4733-3p, hsa-miR-29a-3p, hsa-miR-190a-3p, hsa-miR-371a-5p, hsa-miR-367-3p, hsa-miR-4726-3p, hsa-miR-6889-5p, hsa-miR-3615, hsa-miR-4279, hsa-miR-7856-5p, hsa-miR-7976, hsa-miR-6780a-5p, hsa-miR-372-5p, hsa-miR-770-5p, hsa-miR-100-5p, hsa-miR-142-3p,
hsa-miR-891a-3p, hsa-miR-874-3p, hsa-miR-377-5p, hsa-miR-548v, hsa-miR-7851-3p, hsa-miR-5590-5p, hsa-miR-1296-5p, hsa-miR-193b-3p, hsa-miR-4769-3p, hsa-miR-6864-3p, hsa-let-7e-5p, hsa-miR-371b-5p, hsa-miR-320b, hsa-miR-6785-5p, hsa-miR-455-3p, hsa-miR-34a-5p, hsa-miR-7703, hsa-miR-1323, hsa-miR-550a-3-5p, hsa-miR-16-5p, hsa-miR-6872-3p, hsa-miR-4477b, hsa-miR-517-5p, hsa-miR-4757-3p, hsa-miR-7854-3p,
hsa-miR-1207-5p, hsa-miR-23b-3p, hsa-miR-28-3p, hsa-miR-6819-3p, hsa-miR-5011-5p, hsa-miR-6722-3p, hsa-miR-221-3p, hsa-miR-526a-5p, hsa-miR-4524b-3p, hsa-miR-548az-3p, hsa-miR-564, hsa-miR-223-5p, hsa-miR-4267, hsa-miR-7975, hsa-miR-651-3p, hsa-miR-3925-3p, hsa-miR-7-1-3p, hsa-miR-4745-3p, hsa-miR-6499-3p, hsa-miR-1976, hsa-miR-421, hsa-miR-181d-5p, hsa-miR-6880-3p, hsa-miR-558, hsa-miR-4666a-5p,
hsa-miR-6767-3p, hsa-miR-520c-5p, hsa-miR-7847-3p, hsa-miR-4775, hsa-miR-548f-3p, hsa-miR-6821-3p, hsa-miR-6847-3p, hsa-miR-1273h-5p, hsa-miR-6840-3p, hsa-miR-4537, hsa-miR-4305, hsa-miR-3689a-3p, hsa-miR-6502-5p, hsa-miR-1539, hsa-miR-519b-5p, hsa-miR-552-5p, hsa-miR-616-5p, hsa-miR-514b-5p, hsa-miR-548ar-3p, hsa-miR-320a-3p, hsa-miR-29b-3p, hsa-miR-1538, hsa-miR-6893-5p, hsa-miR-1228-3p, hsa-miR-1909-3p,
hsa-miR-215-5p, hsa-miR-32-5p, hsa-miR-219a-1-3p, hsa-miR-6785-3p, hsa-miR-490-3p, hsa-miR-3173-5p, hsa-miR-302d-5p, hsa-miR-550a-5p, hsa-miR-493-5p, hsa-miR-4479, hsa-miR-93-5p, hsa-miR-493-3p, hsa-miR-99a-5p, hsa-miR-498-5p, hsa-miR-508-5p, hsa-miR-1224-3p, hsa-miR-6514-3p, hsa-miR-4749-5p, hsa-miR-92a-1-5p, hsa-miR-3190-5p, hsa-miR-4294, hsa-miR-6867-5p, hsa-miR-6871-3p, hsa-miR-3675-3p, hsa-miR-933,
hsa-miR-3926, hsa-miR-1301-5p, hsa-miR-371b-3p, hsa-miR-4676-5p, hsa-miR-18a-3p, hsa-miR-6818-5p, hsa-miR-6752-3p, hsa-miR-122-3p, hsa-miR-518f-5p, hsa-miR-3689d, hsa-miR-4325, hsa-miR-3175, hsa-miR-3689c, hsa-miR-548e-3p, hsa-miR-6746-5p, hsa-miR-103a-3p, hsa-miR-2277-5p, hsa-miR-575, hsa-miR-92b-3p, hsa-miR-6516-5p, hsa-miR-328-3p, hsa-miR-3174, hsa-miR-186-5p, hsa-miR-6883-5p, hsa-miR-30b-3p,
hsa-miR-6811-3p, hsa-miR-6727-3p, hsa-miR-548s, hsa-miR-378a-5p, hsa-miR-4728-5p, hsa-miR-122-5p, hsa-miR-5690, hsa-let-7b-5p, hsa-miR-3934-5p, hsa-miR-4712-5p, hsa-miR-548an, hsa-miR-4763-3p, hsa-miR-4639-3p, hsa-miR-96-5p, hsa-miR-331-3p, hsa-miR-5585-3p, hsa-miR-378a-3p, hsa-miR-769-5p, hsa-miR-4517, hsa-miR-6799-3p, hsa-miR-3672, hsa-miR-585-5p, hsa-miR-3188, hsa-miR-3192-5p, hsa-miR-193a-3p,
hsa-miR-764, hsa-miR-4706, hsa-miR-146b-3p, hsa-miR-4446-3p, hsa-miR-484, hsa-miR-25-3p, hsa-miR-518e-5p, hsa-miR-181a-3p, hsa-miR-4710, hsa-miR-4684-5p, hsa-miR-22-3p, hsa-miR-921, hsa-miR-29c-3p, hsa-miR-6777-5p, hsa-miR-5682, hsa-miR-3160-3p, hsa-miR-938, hsa-miR-6771-5p, hsa-miR-3185, hsa-miR-1271-3p, hsa-miR-6877-3p, hsa-miR-212-5p, hsa-miR-373-5p, hsa-miR-3692-3p, hsa-miR-766-3p

microRNA set: telomere maintenance via telomere lengthening (GO:0010833)
